Disease: Meester-Loeys syndrome
Species: Homo sapiens
Database: Alliance of Genome Resources disease annotations
Description: A syndrome characterized by early-onset aortic aneurysm and dissection in hemizygous males and variable presentation from unaffected to fatal aortic dissection in heterozygous females, as well as facial dysmorphism, connective tissue anomalies, and features of Loeys-Dietz syndrome that has material basis in mutation in BGN on chromosome Xq28.
Identifier: DOID:0111861
Synonyms: MRLS
Parent terms: is a X-linked monogenic disease; is a syndrome
Evidence codes: IAGP association of genotype and phenotype

Associated genes (1):
- BGN (biglycan): implicated, IAGP
